Tapt1
Mus musculus, miEAA, miRTarBase mature

microRNAs (6):
- mmu-miR-142a-5p
- mmu-miR-340-5p
- mmu-miR-362-5p
- mmu-miR-468-3p
- mmu-miR-677-5p
- mmu-miR-871-3p
